# PD148412

Organism: Homo sapiens
Source: Probes & Drugs

Targets (18):
- ALDH1A1 (aldehyde dehydrogenase 1 family member A1): biochemical pActivity 4.8
- APBA1 (amyloid beta precursor protein binding family A member 1): biochemical pActivity 4.72
- BLM (BLM RecQ like helicase): biochemical pActivity 4.89
- CACNA1B (calcium voltage-gated channel subunit alpha1 B): biochemical pActivity 4.72
- FBXO3 (F-box protein 3): biochemical pActivity 6.85
- FFP: biochemical pActivity 4.25
- GLF: biochemical pActivity 5.62
- KEAP1 (kelch like ECH associated protein 1): biochemical pActivity 5.45
- KMT2A (lysine methyltransferase 2A): biochemical pActivity 5.1
- MEN1 (menin 1): biochemical pActivity 4.72
- NFE2L2 (NFE2 like bZIP transcription factor 2): biochemical pActivity 5.45
- NPC1 (NPC intracellular cholesterol transporter 1): biochemical pActivity 5.35
- POLB (DNA polymerase beta): biochemical pActivity 5.25
- PTPN11 (protein tyrosine phosphatase non-receptor type 11): biochemical pActivity 5.0
- RAB9A (RAB9A, member RAS oncogene family): biochemical pActivity 5.5
- RGS12 (regulator of G protein signaling 12): biochemical pActivity 5.05
- SMN1 (survival of motor neuron 1, telomeric): biochemical pActivity 4.7
- USP2 (ubiquitin specific peptidase 2): biochemical pActivity 4.95
